autosomal recessive spinocerebellar ataxia 14
Drosophila melanogaster, Alliance of Genome Resources disease annotations

An autosomal recessive cerebellar ataxia that is characterized by delayed psychomotor development, severe early-onset gait ataxia, eye movement abnormalities, cerebellar atrophy on brain imaging, and intellectual disability and that has material basis in homozygous mutation in the SPTBN2 gene on chromosome 11q13.

Identifier: DOID:0080058
Synonyms: autosomal recessive cerebellar ataxia, spectrin-associated, 1; SCAR14; SPARCA1; spinocerebellar ataxia, SPTBN2-related
Parent terms: is a autosomal recessive cerebellar ataxia
Evidence codes: IEA electronic annotation

Associated genes (1):
- beta-Spec (beta Spectrin): implicated via orthology, IEA based on SPTBN2 (Hsa)
